Organism: Rattus norvegicus
Source: Alliance of Genome Resources disease annotations
Evidence codes: IEA electronic annotation

Associated genes (1):
- Plod3 (procollagen-lysine, 2-oxoglutarate 5-dioxygenase 3): implicated via orthology, IEA based on PLOD3 (Hsa)

Disease: BCARD syndrome
A connective tissue disease characterized by bone abnormalities, including low bone mineral density, scoliosis, contractures of the fingers and other joints, prominent knees, and rare pathologic fractures; cataract and other ocular abnormalities, including high myopia, optically empty vitreous, and risk for retinal detachment; risk of arterial rupture due to vascular aneurysm or dissection; and sensorineural deafness that has material basis in homozygous or compound heterozygous mutation in the PLOD3 gene on chromosome 7q22.
Identifier: DOID:0061197
Synonyms: BCARD; BONE ABNORMALITIES, CATARACT, ARTERIAL RUPTURE, AND DEAFNESS; bone fragility with contractures, arterial rupture, and deafness; LH3 Deficiency; Lysyl Hydroxylase 3 Deficiency; PLOD3-RELATED CONDITION
Parent terms: is a autosomal recessive disease; is a connective tissue disease; is a Contracture; is a Spontaneous Rupture
